# 15709204-Table1

Organism: Homo sapiens
Source: Harmonizome dataset GeneSigDB Published Gene Signatures
Set type: PubMedID
Association: gene-PubMedID associations by PubMedID of publication reporting gene signature
Measurement: association by data aggregation

Genes (48):
UBE4B DEFA1 FOXF1 SLC5A2 ATP6V0B IFITM1 PAK5 PLAUR NOG REV3L GDAP1L1 EPHB6 ITGA11 TTR DPF2 IDS PWP1 ZNF32 LZTR1 GTF2F1 ZNF185 SNX1 HSPA4L UBA2 CDC42
POR PRKACB PIGS PDK2 AKT2 MSH2 ADGRE1 HNRNPF MGMT DUSP3 MRPS35 TLL1 GRIN2A BCL2L14 PSMD8 BIRC3 HMGN1 MKLN1 ADGRB2 HMGB1 DHX34 IDUA SBF1

Study: PMID:15709204
Link: http://genesigdb.org/genesigdb/signaturedetail.jsp?signatureId=15709204-Table1
